Organism: Homo sapiens
Source: Enrichr library Rummagene kinases
Set type: gene sets mined from supplementary tables of open-access papers
Resource: https://rummagene.com/

Genes (48):
INF2, FDFT1, ESYT1, ACSL3, BNIP1, PHLDB2, FBXL20, STAT2, MVD, SCARB2, SSR1, SLC33A1, REEP4, KYNU, ERBB2, CBX1, G6PD, CTTN, RAB43, AKR1B15, CKAP4, SPTLC2, SLC12A4, ARID4B, SPTLC1,
AKR1B10, ATL3, FASN, NSDHL, HMGCS1, CDK12, POR, ORMDL2, ANO10, CYB5B, VMP1, SURF4, PNMT, HSD17B11, TMCC3, ASCC3, BCAP29, MIEN1, NAMPT, FHOD1, DHCR24, EI24, GRB7

Gene set: PMC8077737-NIHMS1687926-supplement-Supplemental Table S4.xlsx-A NMF HER2-I-SYMBOL ERBB2
Study: PMC8077737
